# transcription factor TFIIH holo complex

Organism: Sus scrofa
Source: Gene Ontology annotations
Aspect: cellular component
Evidence codes: IBA biological aspect of ancestor; IEA electronic annotation

A complex that is capable of kinase activity directed towards the C-terminal Domain (CTD) of the largest subunit of RNA polymerase II and is essential for initiation at RNA polymerase II promoters in vitro. It is composed of the core TFIIH complex and the TFIIK complex.

Genes annotated directly (5):
- GTF2H4 (general transcription factor IIH subunit 4): part of, IBA; IEA
- ERCC3 (ERCC excision repair 3, TFIIH core complex helicase subunit): part of, IBA
- GTF2H1 (general transcription factor IIH subunit 1): part of, IBA; IEA
- GTF2H5 (general transcription factor IIH subunit 5): part of, IBA
- GTF2H3 (general transcription factor IIH subunit 3): part of, IBA; IEA

Genes annotated directly: part of, IEA (4):
MNAT1 CDK7 CCNH GTF2H2C

Identifier: GO:0005675
Synonyms: cyclin-dependent protein kinase activating kinase holoenzyme complex; holo TFIIH complex
Parent terms: is a nuclear cyclin-dependent protein kinase holoenzyme complex; is a carboxy-terminal domain protein kinase complex; is a RNA polymerase II transcription regulator complex; part of RNA polymerase II, holoenzyme
Child terms with annotated genes: core TFIIH complex portion of holo TFIIH complex (3); transcription factor TFIIK complex (2)
